# Zaire ebolavirus second secreted glycoprotein (gene: GP)

Organism: Homo sapiens
Source: Enrichr library Virus-Host PPI P-HIPSTer 2020
Set type: human proteins that interact, or are predicted to interact, with a virus or viral protein
Resource: http://phipster.org/

Genes (9):
CD8B, SFN, VPREB3, YWHAB, YWHAE, YWHAG, YWHAH, YWHAQ, YWHAZ
